# pai1

Organism: Homo sapiens
Source: Harmonizome dataset GeneRIF Biological Term Annotations
Set type: biological term
Association: gene-biological term associations from literature-supported statements describing functions of genes
Measurement: association by literature curation

Genes (172):
ACE, ACVR1, ADIPOQ, AGER, AGT, AGTR1, AKR1B1, ALB, ALOX12, ANGPT1, ANGPT2, APOE, ARMS2, BDKRB2, BMAL1, BMI1, C5, C5AR1, CAMP, CCN1, CCN2, CD40LG, CD68, CDH1, CDH5,
CEBPD, CKM, COL1A1, CPB2, CREB1, CREBBP, CRP, CTNNB1, CTSB, CTSG, CXCL8, CYBA, CYBB, DDIT3, DLC1, DPP4, DUSP1, EGF, EGFR, ELANE, ELK1, EPAS1, ERBB2, ESR1, ESR2,
F13A1, F2, F2R, F3, F5, FGA, FGB, FOXC2, FOXD1, FOXO1, FOXO3, FOXO4, FURIN, FUS, GFPT2, GH1, GHRL, GNRHR, GPR68, HABP2, HBA1, HGF, HIF1A, HSF1, HYAL1,
ICAM1, IL1A, IL6, INS, ITGA5, ITGAV, ITGB1, ITGB3, ITGB5, JUN, KDR, KLF2, KRAS, LAMC2, LEP, LTBP1, MAP2K1, MAP2K2, MAPK14, MAPK3, MAPK8, MIR10A, MIR143, MIR145, MIR181C,
MIR301A, MIR30C2, MIR421, MIR449A, MIR486-1, MMP13, MMP2, MMP3, MMP9, MTHFR, MUC3A, NFKB1, NOS3, NOX4, NPM1, NPPA, NR4A1, OSM, PARP1, PDGFC, PGF, PLAT, PLAU, PLAUR, PON1,
PPARA, PPARG, PRKCB, PRMT1, PROC, PWAR4, RAF1, RHOA, ROCK1, S100B, SELP, SERBP1, SERPINA5, SERPINB2, SERPINB5, SERPINB7, SERPINE1, SERPINE2, SERPINF2, SH3KBP1, SHH, SMAD2, SMAD3, SMAD4, SMAD6,
SPARC, TEK, TFPI, TGFB1, TGFB3, TGFBR1, THBD, THBS1, TMSB4X, TNF, TNFRSF12A, TNFRSF1A, TNFRSF1B, TNFSF12, TP53, TPT1, USF1, USF2, VCAM1, VEGFA, VTN, WRN
